Transcription factor: ZNF665 (zinc finger protein 665)
Species: Homo sapiens
Database: ChEA3 tissue library, endocrine glands
Content: genes co-expressed with the factor in samples of this tissue

Co-expressed genes (300):
SLC36A2, RIPPLY3, RP11-486A14.1, GSTT4, MITD1, PCLAF, FAM110D, SMYD4, HSH2D, NMNAT1, ZNF90, PUS1, CTC-281F24.3, RP11-331G2.6, GCM1, PRKN, CYP2B6, SPN, CMC2, ZNF320, EMX2, C16orf95, DOC2A, IGHVII-30-43, DUSP28,
ZNF347, RP11-390M11.1, CCDC150, C3orf70, QPCTL, SCRG1, NDUFA2, MMACHC, KLHL35, PABIR3, CEP76, PANO1, GSTO2, ZNF506, CELF5, CRYBB2P1, HERC2P8, HERC2P5, ATP5F1EP2, SLITRK2, TIPE1, CRX, GPLD1, TRIM73, SDHAF4,
RP11-34P1.1, PCBD2, LRCH3, MTHFD2P1, PSMD10P2, CACNG8, SLC35E2A, RP11-346I3.2, RP11-570L14.1, CHRNB4, SLC9A4, CMB9-22P13.1, NUBPL, FAM153CP, LRRC37A, ATP5MJ, C1orf167, FEM1A, CORO2A, SLC27A5, AGXT, C14orf39, ZNF66, FTH1P21, BCDIN3D,
EBPL, RP11-804M7.1, SULT1C4, ZNF585B, ACOT2, AMER3, RBM48, MTBP, CEP89, CRTAM, RPL7P23, BKGD, ZNF547, PPM1K, RAD52, ACTR3B, FUT2, MIX23, CYB5R5, TRIM72, KLLN, BCL11A, OR51E2, NIM1K, TAMM41,
DDX25, ZNF93, TCEANC2, DSTNP2, ZNF8, PRXL2C, GFOD2, MATK, AC016712.1, AP003068.18, PPM1N, P2RX5-TAX1BP3, PPP1R27, UQCRHL, IDO2, ZNF3, FAM221A, ZKSCAN3, PIPOX, ZNF529, CCR4, AL354828.2, GEMIN6, TTC39C, RP11-153I24.5,
YBX1P10, MPLKIP, RNF222, SLC7A13, IGSF6, AC006335.11, CELF4, WDR17, RP1-217P22.2, AC136289.1, NR1I3, SLC4A8, RPL37P2, HYPK, CD33, NOA1, CSTL1, AAMDC, MORN3, TTLL7, ALG14, CCDC74BP1, FBXO43, RD3, SFT2D3,
FRY, C12orf60, RPSAP36, RP11-324H7.1, RPS26P31, MARVELD3, ZNF268, ZNF26, CICP27, PLCXD1, GPR85, AC004158.1, CHST5, BCAS4, TUBD1, ZNF397, LCTL, AMD1P4, ZFP30, SCIN, CDNF, BRDT, DCDC1, GBP6, MAMSTR,
STRC, RPS6KA5, CYP4F8, LRRIQ1, UQCC3, FAM161A, ACTR6, RPS14P8, BRF2, FDXACB1, ZNF675, CDC42P6, ZNF253, SHOX, SAG, NAP1L6P, RP11-613M10.9, CDH15, PLAG1, KCNMB4, SEPTIN7P2, ZNF70, TMC1, NKX3-1, GTF2IP13,
TMEM150B, ATG10, AC111200.2, SCIMP, IRAG1, CDKL1, ZBTB25, EIF5AL1, GSDMA, TMEM145, CACNA1A, FTH1P23, ATAD3C, NLGN4Y, LRRC74B, SPATA21, FBXO27, RPL15P2, RHD, RP11-216M21.1, SANBR, CTD-2290C23.1, KLHL6, BUB3, NOVA1,
SYCP3, LCMT2, DNAJC5B, RP11-628J14.1, CPLX4, PACRG, WFDC8, ANKS1B, CPB1, SLCO1A2, CLLU1, CATSPERG, RPL5P8, MIXL1, FUT8, HNRNPA1P54, DNAJC17, RP11-378G13.2, CLEC3A, IARS2P1, ASZ1, BNIP3P1, LRRC74BNL, ZNF713, RTKN2,
ALOX12P2, SLC33A1, RP11-624J6.2, ZNF587, MPV17L, TOGARAM2, C15orf40, RP11-669B18.1, ZNF790, MIR9-1HG, GBP1P1, RP11-542C16.2, METTL2A, PNLIPP1, CDKL5, STPG1, GFAP, GPM6A, KIR3DX1, FAAP24, SPAG16, SMIM11B, QRSL1, TMEM17, OARD1,
ACVR2B, RPL17-C18orf32, AC009299.4, MARCKSL1P2, LRRC69, C5orf63, RP11-599B13.6, RHNO1, CHEK1, AC092610.12, GTF2H2, ATP5F1AP2, RNFT1, GPX1P2, PPARGC1B, PCDHB13, CTRL, NSUN3, RP5-928E24.4, RP11-58K22.2, ZNF595, DNMT3A, PSME2P2, USP29, LRMDA
